Organism: Pseudomonas aeruginosa PAO1
Source: Gene Ontology annotations
Aspect: molecular function
Evidence codes: IBA biological aspect of ancestor; IDA direct assay

Genes annotated directly (1):
- PA0920 (hypothetical protein): enables, IDA PMID:26261323; IBA

GO term: phosphatidylglycerol alanyltransferase activity
Catalysis of the reaction: 1,2-diacyl-sn-glycero-3-phospho-(1'-sn-glycerol) + L-alanyl-tRNA(Ala) = 1,2-diacyl-sn-glycero-3-phospho-1'-(3'-O-L-alanyl)-sn-glycerol + tRNA(Ala).
Identifier: GO:0047637
Synonyms: alanyl phosphatidylglycerol synthetase activity
Parent terms: is a aminoacyltransferase activity
